GO term: response to glycine
Species: Macaca mulatta
Database: Gene Ontology annotations
Description: Any process that results in a change in state or activity of a cell or an organism (in terms of movement, secretion, enzyme production, gene expression, etc.) as a result of a glycine stimulus.
Identifier: GO:1905429
Synonyms: response to aminoacetic acid; response to aminoethanoic acid; response to Gly; response to glycin
Parent terms: is a response to amino acid; is a response to nitrogen compound; is a response to oxygen-containing compound
Aspect: biological process
Evidence codes: IEA electronic annotation

Genes annotated directly (1):
- GRIN1 (glutamate ionotropic receptor NMDA type subunit 1): involved in, IEA
